Gene set: PLASMA MEMBRANE SIGNALING RECEPTOR COMPLEX
Species: Homo sapiens
Database: Enrichr library COMPARTMENTS Curated 2025
Set type: proteins located in a subcellular compartment
Resource: https://compartments.jensenlab.org/Search

Genes (170):
IL2RA, GP9, ITGA4, IGF1R, GRIN3B, HFE, CACNG8, GRIA3, CHRNB3, ITGB4, IL6ST, SYK, HTR3B, ITGA6, CHRNG, CD40, BMP2, CSF2RA, ITGB8, EMILIN1, CSF2RB, GRIN2C, FLNA, GRIK1, ITGB5,
ITGAM, IL18R1, CHRNA9, GPRIN1, INSR, TLR2, TARP, ITGAX, CHRNB1, TRAF5, RAMP3, IKBKB, LLGL1, CHRNB4, CHRNA5, GRIA4, CHUK, TGFBR1, BMPR1A, GABBR2, CNTFR, GRIN2B, DRD2, CNIH2, CNIH3,
GABBR1, GRIN2A, ITGBL1, OSMR, ITGB7, ZAP70, GRID2, ITGB6, ITGA2B, CD3D, SDCBP, ITGA3, CHRNB2, IL10RB, ITGAD, CD79A, VWC2L, ITGA5, HJV, CD8A, GPR156, GRIK3, JAK2, GRIA2, CHRNA1,
ITGAL, CHRNE, CHRNA2, ITGA11, TGFBR2, CD4, ACVR1, TFR2, RAMP2, TYK2, IL18RAP, CD79B, CHRND, CHRFAM7A, ACVR1B, ACVR2A, ITGAE, DRD1, VWC2, TRAF3, BIRC2, STXBP5, HTR3A, ITGB3, ERBB3,
GRIN3A, CHRNA6, CALCR, HTR3D, IL2RB, TANK, GRM1, ITGA10, HTR3C, TRAT1, GP5, IL13RA1, ITGAV, IFNLR1, OLFM2, DIABLO, B2M, ITGA7, ACVRL1, ITGB2, CACNG2, GRIK4, HTRA2, IL6R, CD247,
CACNG3, CSF2, ACVR2B, ERBB2, ABHD6, TRAF6, CALCRL, CHRNA3, ITGA9, CD8B, INSRR, IL6, CACNG7, SHISA9, TFRC, RAMP1, IFNL1, BMPR1B, PSG9, ACVR1C, HTR3E, SHISA8, CD3E, TLR6, GRIN2D,
CHRNA4, ITGA1, CACNG4, CACNG5, LIME1, IL23R, TF, GP1BA, ITGB1, PTK2B, ITGA2, IL12RB1, TLR1, SHISA6, GRIA1, GRIK5, IRS1, GP1BB, ITGA8, RNF31
